RCOR1 (Homo sapiens): relations recorded in curated interaction databases

RCOR1 interacts with ACACA (BioGRID) [PMID 34709266]; ACACB (BioGRID) [PMID 34709266]; ACTB (BioGRID) [PMID 35831314]; ACTR1A (BioGRID) [PMID 35831314]; AHCYL1 (BioGRID) [PMID 35831314]; AHNAK (BioGRID) [PMID 34709266]; AKAP1 (BioGRID) [PMID 34709266]; AKAP8L (BioGRID) [PMID 34709266]; ALMS1 (BioGRID) [PMID 34709266]; AMOT (BioGRID) [PMID 34709266]; AMPD2 (BioGRID) [PMID 35831314]; ANAPC1 (BioGRID) [PMID 34709266]; ANKFY1 (BioGRID) [PMID 34709266]; ANKHD1 (BioGRID) [PMID 34709266, 35831314]; ANKRD17 (BioGRID) [PMID 34709266]; ANKRD52 (BioGRID) [PMID 34709266]; APC (BioGRID) [PMID 34709266]; AR (IntAct/BioGRID) [PMID 28611094, 33640491, 34585037]; ARAF (BioGRID) [PMID 34709266]; ARHGAP21 (BioGRID) [PMID 34709266]; ARID4A (BioGRID) [PMID 35831314]; ARID5B (BioGRID) [PMID 34709266]; ARRB2 (BioGRID) [PMID 34709266]; ARRDC1 (IntAct/BioGRID) [PMID 26186194, 28514442, 33961781]; ASAH1 (BioGRID) [PMID 35831314].
RCOR1 interacts with ASCC3 (BioGRID) [PMID 34709266]; ATG2B (BioGRID) [PMID 34709266]; AURKB (IntAct/BioGRID) [PMID 32707033]; B4GALT2 (BioGRID) [PMID 33961781]; B9D2 (IntAct/BioGRID) [PMID 26638075]; BAG3 (BioGRID) [PMID 34709266]; BAP1 (BioGRID) [PMID 34709266]; BCL11B (DIP) [PMID 19497860]; BCL3 (BioGRID) [PMID 20547759]; BCOR (BioGRID) [PMID 33722704, 34709266]; BCORL1 (BioGRID) [PMID 34709266]; BCR (BioGRID) [PMID 34709266]; BEND3 (BioGRID) [PMID 34709266]; BIRC6 (BioGRID) [PMID 34709266]; BMAL1 (IntAct/BioGRID) [PMID 27173435]; BRCA2 (BioGRID) [PMID 34709266]; BRD4 (BioGRID) [PMID 32416067, 34709266]; BRMS1L (BioGRID) [PMID 34709266]; BUB1 (BioGRID) [PMID 34709266]; BUB1B (BioGRID) [PMID 34709266]; BZW1 (BioGRID) [PMID 35831314]; C15orf39 (BioGRID) [PMID 34709266]; C9orf78 (BioGRID) [PMID 35241646]; CAMSAP1 (BioGRID) [PMID 34709266]; CAMSAP3 (BioGRID) [PMID 34709266].
RCOR1 interacts with CASP8AP2 (BioGRID) [PMID 33961781, 34709266]; CAVIN1 (IntAct/BioGRID) [PMID 27173435]; CBFA2T3 (DIP) [PMID 19497860]; CBX1 (IntAct/BioGRID) [PMID 26496610, 35271311]; CCDC85C (BioGRID) [PMID 34709266]; CCDC88A (BioGRID) [PMID 34709266]; CCDC93 (IntAct/BioGRID) [PMID 27173435]; CCHCR1 (IntAct/BioGRID) [PMID 27173435]; CCND1 (BioGRID) [PMID 35831314]; CCT8 (BioGRID) [PMID 34709266]; CD2AP (BioGRID) [PMID 34709266]; CDC23 (BioGRID) [PMID 34709266]; CDC5L (IntAct) [PMID 20467437]; CENPF (BioGRID) [PMID 34709266]; CEP131 (BioGRID) [PMID 33961781, 34709266]; CEP135 (IntAct/BioGRID) [PMID 26638075]; CEP44 (BioGRID) [PMID 34709266]; CHD3 (DIP/BioGRID) [PMID 19497860, 34709266, 35831314]; CHD4 (DIP/BioGRID/HPRD) [PMID 12493763, 19497860, 34709266, 35831314]; CHD6 (BioGRID) [PMID 34709266]; CHD7 (BioGRID) [PMID 34709266]; CHD8 (BioGRID) [PMID 34709266]; CIC (BioGRID) [PMID 29844126, 34709266]; CIP2A (BioGRID) [PMID 34709266]; CKAP5 (BioGRID) [PMID 34709266].
RCOR1 interacts with CLOCK (IntAct/BioGRID) [PMID 27173435]; CLP1 (BioGRID) [PMID 34709266]; COPG2 (BioGRID) [PMID 34709266]; CRK (BioGRID) [PMID 34709266]; CRKL (BioGRID) [PMID 34709266]; CRYAA (BioGRID) [PMID 33961781]; CSNK2A1 (IntAct/BioGRID) [PMID 32707033, 35271311]; CSNK2A2 (BioGRID) [PMID 35271311]; CSTF2T (BioGRID) [PMID 34709266]; CSTPP1 (BioGRID) [PMID 34709266]; CTBP1 (IntAct/BioGRID) [PMID 17967884, 19242095, 25228645, 26186194, 28514442, 28947780 and 3 more]; CTBP2 (IntAct/BioGRID) [PMID 19754958, 25228645, 28947780, 33961781, 35271311, 36414381]; CUL3 (BioGRID) [PMID 35563538]; CUL4B (BioGRID) [PMID 34026424]; CUX1 (BioGRID) [PMID 34709266]; DCAF12L2 (IntAct/BioGRID) [PMID 28514442, 33961781]; DCP1A (BioGRID) [PMID 34709266]; DCTN1 (BioGRID) [PMID 34709266]; DDX46 (BioGRID) [PMID 26344197]; DENND4C (BioGRID) [PMID 34709266]; DNAJA1 (BioGRID) [PMID 35831314]; DNAJC13 (BioGRID) [PMID 34709266]; DNAJC6 (BioGRID) [PMID 28675297]; DOCK7 (BioGRID) [PMID 34709266]; DOK4 (IntAct/BioGRID) [PMID 26186194, 28514442, 33961781].
RCOR1 interacts with DSP (BioGRID) [PMID 34709266]; DST (BioGRID) [PMID 34709266]; DVL1 (BioGRID) [PMID 34709266]; DVL2 (BioGRID) [PMID 34709266]; DVL3 (BioGRID) [PMID 34709266]; DYNLL1 (IntAct/BioGRID) [PMID 20360068, 33961781, 35271311]; DYNLL2 (BioGRID) [PMID 33961781, 35271311]; DZIP3 (IntAct/BioGRID) [PMID 27173435]; E2F6 (BioGRID) [PMID 34709266]; ECE2 (IntAct/BioGRID) [PMID 26186194, 28514442, 33961781]; ECPAS (BioGRID) [PMID 34709266]; EEF1AKMT4 (BioGRID) [PMID 26186194, 28514442, 33961781]; EEF1AKMT4-ECE2 (BioGRID) [PMID 26186194, 28514442, 33961781]; EHBP1 (BioGRID) [PMID 34709266]; EHMT1 (BioGRID) [PMID 35831314]; EHMT2 (BioGRID) [PMID 35831314]; EIF4ENIF1 (BioGRID) [PMID 34709266]; EIPR1 (IntAct/BioGRID) [PMID 27173435]; EMD (BioGRID) [PMID 17620012]; EML4 (BioGRID) [PMID 35831314]; EPB41L3 (BioGRID) [PMID 34709266]; EPS15 (BioGRID) [PMID 34709266]; ERC1 (BioGRID) [PMID 34709266]; ESCO2 (BioGRID) [PMID 18501190, 20331966]; ESR2 (BioGRID) [PMID 29509190].
RCOR1 interacts with EXOC4 (BioGRID) [PMID 34709266]; EZH2 (BioGRID) [PMID 27634302]; FAM110D (BioGRID) [PMID 33961781]; FAM169A (BioGRID) [PMID 33961781]; FAM193A (BioGRID) [PMID 34709266]; FAR1 (BioGRID) [PMID 34709266]; FASN (BioGRID) [PMID 34709266]; FBLN5 (HPRD) [PMID 12032298, 12493763, 15325272]; FBRS (BioGRID) [PMID 34709266]; FBXW7 (BioGRID) [PMID 25720964]; FGF1 (BioGRID) [PMID 26186194, 33961781]; FHL2 (BioGRID) [PMID 33961781]; FLII (BioGRID) [PMID 35831314]; FLNA (BioGRID) [PMID 34709266]; FNBP1 (BioGRID) [PMID 35831314]; FOXK2 (BioGRID) [PMID 27773593]; GATA2 (IntAct/BioGRID) [PMID 35140242]; GATA3 (IntAct/BioGRID) [PMID 31409898, 35140242]; GATAD2A (BioGRID) [PMID 35831314]; GCC2 (BioGRID) [PMID 34709266]; GCN1 (BioGRID) [PMID 34709266]; GEMIN4 (BioGRID) [PMID 34709266]; GEMIN5 (BioGRID) [PMID 34709266]; GFI1 (BioGRID) [PMID 17707228]; GFI1B (BioGRID) [PMID 17707228].
RCOR1 interacts with GIGYF2 (BioGRID) [PMID 34709266]; GIT2 (IntAct/BioGRID) [PMID 27173435]; GOLGA2 (IntAct/BioGRID) [PMID 29568061]; GOLGA3 (BioGRID) [PMID 35831314]; GOLGA5 (IntAct/BioGRID) [PMID 27173435]; GPRASP2 (BioGRID) [PMID 34709266]; GPS2 (BioGRID) [PMID 35831314]; GRHL1 (IntAct) [PMID 35013237]; GRIPAP1 (IntAct/BioGRID) [PMID 27173435]; GSE1 (BioGRID) [PMID 33961781, 34709266, 35831314]; GSPT1 (BioGRID) [PMID 35831314]; GTF2I (BioGRID/HPRD) [PMID 12493763, 35831314]; H2AX (BioGRID) [PMID 28242625]; H2AZ1 (BioGRID) [PMID 35271311]; H2BC10 (BioGRID) [PMID 34079125]; H2BC21 (BioGRID) [PMID 35271311]; H2BC4 (BioGRID) [PMID 34079125]; H2BC6 (BioGRID) [PMID 34079125]; H2BC7 (BioGRID) [PMID 34079125]; H2BC8 (BioGRID) [PMID 34079125]; H3-4 (IntAct/BioGRID) [PMID 12700765, 17537733]; H3C1 (IntAct/BioGRID) [PMID 16079794, 17529991]; H3C10 (IntAct/BioGRID) [PMID 16079794, 17529991]; H3C11 (IntAct/BioGRID) [PMID 16079794, 17529991]; H3C12 (IntAct/BioGRID) [PMID 16079794, 17529991].
RCOR1 interacts with H3C2 (IntAct/BioGRID) [PMID 16079794, 17529991]; H3C3 (IntAct/BioGRID) [PMID 16079794, 17529991]; H3C4 (IntAct/BioGRID) [PMID 16079794, 17529991]; H3C6 (IntAct/BioGRID) [PMID 16079794, 17529991]; H3C7 (IntAct/BioGRID) [PMID 16079794, 17529991]; H3C8 (IntAct/BioGRID) [PMID 16079794, 17529991]; H4C1 (BioGRID) [PMID 30804502]; H4C11 (BioGRID) [PMID 30804502]; H4C12 (BioGRID) [PMID 30804502]; H4C13 (BioGRID) [PMID 30804502]; H4C14 (BioGRID) [PMID 30804502]; H4C15 (BioGRID) [PMID 30804502]; H4C16 (BioGRID) [PMID 30804502]; H4C2 (BioGRID) [PMID 30804502]; H4C3 (BioGRID) [PMID 30804502]; H4C4 (BioGRID) [PMID 30804502]; H4C5 (BioGRID) [PMID 30804502]; H4C6 (BioGRID) [PMID 30804502]; H4C8 (BioGRID) [PMID 30804502]; H4C9 (BioGRID) [PMID 30804502]; HAUS6 (IntAct/BioGRID) [PMID 27173435, 34709266]; HDAC1 (IntAct/DIP/BioGRID/HPRD) [PMID 11102443, 11171972, 11602581, 12032298, 12192000, 15897453 and 17 more]; HDAC2 (IntAct/DIP/BioGRID/HPRD) [PMID 11102443, 11171972, 12032298, 12192000, 12493763, 19497860 and 11 more]; HDAC3 (IntAct/BioGRID) [PMID 23752268, 33961781]; HDAC5 (BioGRID) [PMID 34709266].
RCOR1 interacts with HDGF (BioGRID) [PMID 35831314]; HIVEP1 (BioGRID) [PMID 34709266]; HMG20A (IntAct/BioGRID) [PMID 25639869, 26496610, 27173435, 28514442, 33961781, 35831314]; HMG20B (IntAct/BioGRID/HPRD) [PMID 12032298, 12493763, 26186194, 28514442, 33961781, 34709266 and 1 more]; HMGA1 (BioGRID) [PMID 35271311]; HMGN5 (BioGRID) [PMID 35271311]; HNF1B (IntAct/BioGRID) [PMID 35140242]; HNRNPU (BioGRID) [PMID 35831314]; HSPA1A (BioGRID) [PMID 34709266, 35831314]; HSPA1B (BioGRID) [PMID 34709266, 35831314]; HSPA4 (BioGRID) [PMID 18657505]; HSPA6 (BioGRID) [PMID 34709266]; HSPA7 (BioGRID) [PMID 34709266, 35831314]; HSPB1 (BioGRID) [PMID 34709266]; HTR4 (HPRD) [PMID 12493763]; HUWE1 (BioGRID) [PMID 34709266]; ICE1 (BioGRID) [PMID 34709266]; IFT74 (BioGRID) [PMID 34709266]; IKBKG (BioGRID) [PMID 34709266]; IRAK1 (BioGRID) [PMID 34709266]; IRS4 (BioGRID) [PMID 34709266]; ITFG1 (BioGRID) [PMID 25437307]; JMJD1C (BioGRID) [PMID 34709266]; JUN (IntAct) [PMID 25609649]; KAT14 (BioGRID) [PMID 34709266].
RCOR1 interacts with KBTBD4 (BioGRID) [PMID 33417871, 35379950]; KDM1A (BIND/IntAct/DIP/BioGRID/HPRD) [PMID 11102443, 11171972, 12032298, 12493763, 16079794, 16140033 and 31 more]; KDM2B (BioGRID) [PMID 34709266]; KDM5B (BioGRID) [PMID 19242095]; KEAP1 (BioGRID) [PMID 34709266]; KIF20B (BioGRID) [PMID 34709266]; KLC1 (BioGRID) [PMID 34709266]; KLF12 (IntAct/BioGRID) [PMID 35140242]; KLF3 (IntAct/BioGRID) [PMID 35140242]; KLF4 (BioGRID) [PMID 25228645]; KMT2B (BioGRID) [PMID 34709266]; KMT2D (BioGRID) [PMID 34709266]; KNL1 (BioGRID) [PMID 34709266]; KPNA2 (BioGRID) [PMID 35831314]; L3MBTL2 (BioGRID) [PMID 34709266]; L3MBTL3 (BioGRID) [PMID 34709266]; LAMB2 (BioGRID) [PMID 33961781]; LDB1 (DIP) [PMID 19497860]; LLGL2 (IntAct/BioGRID) [PMID 28514442, 33961781]; LMAN1 (BioGRID) [PMID 34709266]; LMNB1 (BioGRID) [PMID 35831314]; LRBA (BioGRID) [PMID 34709266]; LRRC49 (BioGRID) [PMID 34709266]; LRRFIP1 (BioGRID) [PMID 35831314]; LTF (BioGRID) [PMID 24981860].
RCOR1 interacts with LUZP1 (BioGRID) [PMID 34709266]; LYL1 (DIP) [PMID 19497860]; MACROH2A1 (BioGRID) [PMID 28242625]; MAP7D1 (BioGRID) [PMID 34709266]; MATR3 (BioGRID) [PMID 35831314]; MAX (IntAct/BioGRID) [PMID 27173435]; MBD2 (BioGRID) [PMID 35831314]; MBD3 (BioGRID) [PMID 35831314]; MBIP (BioGRID) [PMID 34709266]; MCCC1 (BioGRID) [PMID 34709266]; MCCC2 (BioGRID) [PMID 34709266]; MECOM (BioGRID) [PMID 34709266]; MECP2 (BioGRID) [PMID 12399542]; MED12 (BioGRID) [PMID 20133760, 34709266]; MED23 (IntAct/BioGRID) [PMID 25281560]; MED28 (BioGRID) [PMID 20133760]; MED4 (BIND) [PMID 16079794]; MGA (BioGRID) [PMID 34709266]; MIER1 (BioGRID) [PMID 35831314]; MKI67 (IntAct/BioGRID) [PMID 26949251]; MOB3C (BioGRID) [PMID 37536630]; MORC4 (BioGRID) [PMID 34709266]; MRTFA (BioGRID) [PMID 34709266]; MRTFB (BioGRID) [PMID 34709266]; MSH6 (BioGRID) [PMID 35831314].
RCOR1 interacts with MTA1 (BioGRID/HPRD) [PMID 12493763, 35831314]; MTA2 (IntAct/BioGRID/HPRD) [PMID 12493763, 19703393, 35831314]; MTA3 (BioGRID) [PMID 21258344]; MYC (BioGRID) [PMID 30415952]; MYCBP2 (BioGRID) [PMID 34709266]; MYH10 (BioGRID) [PMID 35831314]; MYH9 (BioGRID) [PMID 34709266, 35831314]; MYT1 (BioGRID) [PMID 33961781]; NCAPD2 (BioGRID) [PMID 35831314]; NCAPG (BioGRID) [PMID 35831314]; NCAPH (BioGRID) [PMID 35831314]; NCKAP5L (IntAct/BioGRID) [PMID 27173435]; NCOR1 (BioGRID) [PMID 35831314]; NCOR2 (BioGRID) [PMID 35831314]; NDUFA10 (BioGRID) [PMID 34709266]; NEFM (BioGRID) [PMID 34709266]; NEK1 (BioGRID) [PMID 34709266]; NEK9 (BioGRID) [PMID 34709266]; NELFCD (BioGRID) [PMID 34709266]; NFATC2 (BioGRID) [PMID 27637333]; NFIB (IntAct/BioGRID) [PMID 35140242]; NINL (IntAct/BioGRID) [PMID 26638075]; NKX2-1 (BioGRID) [PMID 28192407]; NOL4 (BioGRID) [PMID 34709266]; NPAT (BioGRID) [PMID 34709266].
RCOR1 interacts with NPM1 (BioGRID) [PMID 23402259]; NR2C1 (BioGRID) [PMID 21670149]; NR2E1 (BioGRID) [PMID 18391013]; NR3C1 (BioGRID) [PMID 28611094]; NUCKS1 (BioGRID) [PMID 35271311, 35831314]; NUF2 (IntAct/BioGRID) [PMID 27173435]; NUMA1 (BioGRID) [PMID 35271311]; NUP107 (BioGRID) [PMID 34709266]; NXF1 (BioGRID) [PMID 34709266]; OBI1 (BioGRID) [PMID 34709266]; OGT (BioGRID) [PMID 34709266]; OIP5 (IntAct/BioGRID) [PMID 27173435]; OVOL2 (BioGRID) [PMID 33961781]; PALB2 (BioGRID) [PMID 34709266]; PAX7 (IntAct/BioGRID) [PMID 35140242]; PC (BioGRID) [PMID 34709266]; PCCA (BioGRID) [PMID 34709266]; PCCB (BioGRID) [PMID 34709266]; PCM1 (BioGRID) [PMID 34709266]; PDGFRL (BioGRID) [PMID 33961781]; PHF12 (BioGRID) [PMID 34709266]; PHF13 (BioGRID) [PMID 24981860]; PHF21A (IntAct/DIP/BioGRID) [PMID 12032298, 15325272, 17687328, 26751641, 27173435, 33961781 and 1 more]; PHF21B (IntAct/BioGRID) [PMID 24981860, 33961781]; PHIP (BioGRID) [PMID 31753913].
RCOR1 interacts with PHLDB3 (IntAct/BioGRID) [PMID 27173435]; PIAS2 (BioGRID) [PMID 18854179]; PKN3 (IntAct/BioGRID) [PMID 27173435]; PLEC (BioGRID) [PMID 34709266]; PLEKHA5 (BioGRID) [PMID 34709266]; POLH (BioGRID) [PMID 34709266]; POLRMT (BioGRID) [PMID 34709266]; PPFIA1 (BioGRID) [PMID 34709266]; PPP1R12A (BioGRID) [PMID 35831314]; PPP4R3A (BioGRID) [PMID 35831314]; PPP6R1 (BioGRID) [PMID 34709266]; PPP6R3 (BioGRID) [PMID 35831314]; PRDM1 (IntAct/BioGRID) [PMID 35140242]; PRDM16 (BioGRID) [PMID 33961781]; PRMT1 (BioGRID) [PMID 35831314]; PRNP (BioGRID) [PMID 36543142]; PSMD1 (BioGRID) [PMID 34709266]; PSMD9 (IntAct/BioGRID) [PMID 27173435]; PTPN13 (BioGRID) [PMID 34709266]; PYCR3 (BioGRID) [PMID 34709266]; QPRT (BioGRID) [PMID 33961781]; RAB3GAP2 (BioGRID) [PMID 34709266]; RABEP1 (IntAct/BioGRID) [PMID 27173435, 34709266]; RABGAP1 (BioGRID) [PMID 34709266]; RABGAP1L (IntAct/BioGRID) [PMID 27173435].
RCOR1 interacts with RABGEF1 (IntAct/BioGRID) [PMID 27173435]; RAD50 (BioGRID) [PMID 34709266]; RAD51 (BioGRID) [PMID 34709266]; RAI14 (BioGRID) [PMID 34709266]; RANBP2 (BioGRID) [PMID 34709266]; RANBP9 (BioGRID) [PMID 34383978]; RAPGEF6 (BioGRID) [PMID 34709266]; RAPH1 (BioGRID) [PMID 34709266]; RARA (BioGRID) [PMID 23402259]; RB1 (DIP) [PMID 19497860]; RB1CC1 (BioGRID) [PMID 34709266]; RBBP4 (IntAct/BioGRID/HPRD) [PMID 12493763, 19703393, 35831314]; RBBP7 (IntAct/BioGRID/HPRD) [PMID 12493763, 19703393, 35831314]; RBBP8 (BioGRID) [PMID 34709266]; RBM11 (BioGRID) [PMID 34709266]; RBM15 (BioGRID) [PMID 34709266]; RBM20 (BioGRID) [PMID 34709266]; RBPJ (BioGRID) [PMID 35831314]; RCOR3 (BioGRID) [PMID 24981860, 33961781, 34709266, 35831314]; RECQL4 (BioGRID) [PMID 29229926]; RESF1 (BioGRID) [PMID 34709266]; REST (IntAct/DIP/BioGRID/HPRD) [PMID 10449787, 15897453, 17939992, 25197063]; RET (BioGRID) [PMID 34709266]; RLF (BioGRID) [PMID 34709266]; RNF113A (BioGRID) [PMID 35819319].
RCOR1 interacts with RNF40 (BioGRID) [PMID 34709266]; RPL38 (BioGRID) [PMID 34709266]; RPRD1A (IntAct/BioGRID) [PMID 27173435]; RPS11 (BioGRID) [PMID 34709266]; RPS23 (BioGRID) [PMID 35831314]; RPS27L (BioGRID) [PMID 34709266]; RREB1 (BioGRID) [PMID 33961781, 34709266, 35831314]; RUFY1 (BioGRID) [PMID 34709266]; RUNX1 (DIP) [PMID 19497860]; RUVBL1 (BioGRID) [PMID 35831314]; RUVBL2 (BioGRID) [PMID 35831314]; S100PBP (BioGRID) [PMID 34709266]; SALL1 (BioGRID) [PMID 34709266]; SALL2 (BioGRID) [PMID 34709266]; SAMD1 (BioGRID) [PMID 34709266]; SAP18 (BioGRID) [PMID 35831314]; SATB1 (BioGRID) [PMID 34709266]; SATB2 (BioGRID) [PMID 34709266]; SCLT1 (IntAct/BioGRID) [PMID 26638075]; SEC16A (BioGRID) [PMID 34709266]; SEPSECS (BioGRID) [PMID 35831314]; SERPINH1 (BioGRID) [PMID 17546044]; SFMBT1 (IntAct/BioGRID) [PMID 24981860, 27705803, 33961781, 34709266]; SHTN1 (BioGRID) [PMID 34709266]; SIN3A (BioGRID/HPRD) [PMID 12493763, 35831314].
RCOR1 interacts with SIN3B (BioGRID) [PMID 34709266]; SLC16A1 (BioGRID) [PMID 34709266]; SMARCA4 (IntAct/BioGRID) [PMID 12192000]; SMARCA5 (BioGRID) [PMID 35831314]; SMARCB1 (BioGRID) [PMID 35831314]; SMARCC1 (BioGRID) [PMID 35831314]; SMARCC2 (IntAct/BioGRID) [PMID 12192000, 35831314]; SMARCE1 (IntAct/BioGRID/HPRD) [PMID 12192000]; SMC2 (BioGRID) [PMID 35831314]; SMC4 (BioGRID) [PMID 35831314]; SNAI1 (IntAct/DIP/BioGRID) [PMID 20562920, 21300290, 26186194, 28514442, 33961781]; SNAP29 (IntAct) [PMID 26359495]; SNRNP35 (HPRD) [PMID 12493763]; SNW1 (IntAct) [PMID 20467437]; SOCS6 (BioGRID) [PMID 28883622]; SOX2 (BioGRID) [PMID 28794006]; SOX5 (BioGRID) [PMID 33961781]; SOX6 (IntAct/BioGRID) [PMID 35140242]; SOX8 (BioGRID) [PMID 34709266]; SP1 (BioGRID) [PMID 35831314]; SP100 (BioGRID) [PMID 31753913]; SP7 (IntAct/BioGRID) [PMID 35140242]; SPAG9 (BioGRID) [PMID 35831314]; SPDL1 (BioGRID) [PMID 34709266]; SPEN (BioGRID) [PMID 35831314].
RCOR1 interacts with SPTAN1 (BioGRID) [PMID 35831314]; SQSTM1 (BioGRID) [PMID 34709266, 35831314]; SSBP2 (DIP) [PMID 19497860]; SSBP3 (DIP) [PMID 19497860]; STN1 (BioGRID) [PMID 20133760]; SUB1 (BioGRID) [PMID 20080105]; SUMO2 (BioGRID) [PMID 19394292]; SUZ12 (BioGRID) [PMID 27634302]; SYNJ1 (BioGRID) [PMID 34709266]; TADA2A (BioGRID) [PMID 34709266]; TAF1 (BioGRID) [PMID 31753913, 34709266]; TAL1 (IntAct/DIP/BioGRID) [PMID 19497860]; TANGO6 (BioGRID) [PMID 34709266]; TASOR (BioGRID) [PMID 34709266]; TBC1D15 (BioGRID) [PMID 34709266]; TBL1X (BioGRID) [PMID 34709266, 35831314]; TBL1XR1 (BioGRID) [PMID 35831314]; TBX5 (BioGRID) [PMID 35182466]; TBXT (IntAct/BioGRID) [PMID 35140242]; TCF12 (DIP) [PMID 19497860]; TCF3 (DIP/BioGRID) [PMID 19497860, 22354994]; TCF4 (BioGRID) [PMID 33961781]; TERF2IP (BioGRID) [PMID 34079125]; TET1 (BioGRID) [PMID 34709266]; TEX19 (BioGRID) [PMID 33961781].
RCOR1 interacts with TFPT (IntAct/BioGRID) [PMID 27173435]; THAP11 (IntAct/BioGRID) [PMID 27173435]; TLX1 (IntAct/BioGRID) [PMID 35140242]; TLX3 (IntAct/BioGRID) [PMID 35140242]; TMF1 (BioGRID) [PMID 34709266]; TNIP1 (BioGRID) [PMID 34709266]; TNKS1BP1 (BioGRID) [PMID 34709266]; TNPO2 (BioGRID) [PMID 35831314]; TNRC6B (BioGRID) [PMID 34709266]; TOX4 (BioGRID) [PMID 34709266]; TP53BP1 (BioGRID) [PMID 22990118]; TP53BP2 (BioGRID) [PMID 34709266]; TPGS1 (BioGRID) [PMID 34709266]; TPM3 (BioGRID) [PMID 33961781]; TPR (BioGRID) [PMID 34709266]; TRIM25 (BioGRID) [PMID 29117863]; TRIM28 (BioGRID) [PMID 35831314]; TRIM66 (BioGRID) [PMID 31753913]; TRIM67 (BioGRID) [PMID 36215168]; TRIP4 (BioGRID) [PMID 20133760]; TRPS1 (BioGRID) [PMID 34709266]; TSHZ3 (BioGRID) [PMID 34709266]; TTC28 (BioGRID) [PMID 34709266]; TUBA1B (BioGRID) [PMID 35831314]; TUFT1 (IntAct/BioGRID) [PMID 27173435].
RCOR1 interacts with TXNL1 (BioGRID) [PMID 34709266]; UBR4 (BioGRID) [PMID 34709266]; UBR5 (BioGRID) [PMID 33961781, 34709266]; UHRF2 (BioGRID) [PMID 27114453]; UNC45A (BioGRID) [PMID 34709266]; USP15 (BioGRID) [PMID 35831314]; USP24 (BioGRID) [PMID 34709266]; USP34 (BioGRID) [PMID 34709266]; UTRN (BioGRID) [PMID 34709266]; VARS1 (BioGRID) [PMID 35831314]; VCP (BioGRID) [PMID 35831314]; VCPIP1 (BioGRID) [PMID 34709266]; VIRMA (BioGRID) [PMID 29507755]; VPS33A (BioGRID) [PMID 29778605]; VPS4B (BioGRID) [PMID 34709266]; VPS50 (IntAct/BioGRID) [PMID 27173435]; VPS51 (IntAct/BioGRID) [PMID 27173435]; VPS53 (IntAct/BioGRID) [PMID 27173435]; VTA1 (BioGRID) [PMID 35831314]; WDCP (BioGRID) [PMID 34709266]; WDHD1 (BioGRID) [PMID 35831314]; WDR26 (BioGRID) [PMID 34709266]; WDR6 (BioGRID) [PMID 34709266]; WDR62 (BioGRID) [PMID 34709266]; WWOX (BioGRID) [PMID 34709266].
RCOR1 interacts with XRN1 (BioGRID) [PMID 34709266]; YEATS2 (BioGRID) [PMID 34709266]; YEATS4 (IntAct/BioGRID) [PMID 27173435]; YTHDC1 (BioGRID) [PMID 34048709]; ZBTB1 (BioGRID) [PMID 34709266]; ZBTB11 (BioGRID) [PMID 34709266]; ZBTB21 (BioGRID) [PMID 34709266]; ZBTB33 (BioGRID) [PMID 34709266]; ZBTB5 (BioGRID) [PMID 33961781]; ZBTB9 (BioGRID) [PMID 34709266]; ZCCHC8 (BioGRID) [PMID 34709266]; ZDBF2 (BioGRID) [PMID 34709266]; ZEB2 (BioGRID) [PMID 34709266]; ZFHX3 (BioGRID) [PMID 34709266]; ZFHX4 (BioGRID) [PMID 34709266]; ZFYVE16 (BioGRID) [PMID 34709266]; ZGRF1 (BioGRID) [PMID 34709266]; ZMYM2 (BioGRID/HPRD) [PMID 12493763, 18806873, 32891193, 33961781, 34709266, 35831314]; ZMYM3 (BioGRID/HPRD) [PMID 12493763, 28242625, 33961781, 34709266, 35831314]; ZMYM4 (IntAct/BioGRID) [PMID 27705803, 33961781]; ZMYND8 (BioGRID) [PMID 31753913, 33961781, 34709266]; ZNF174 (BioGRID) [PMID 33961781]; ZNF217 (BioGRID) [PMID 11171972, 17130829, 17967884, 18625718, 19242095, 27684187 and 3 more]; ZNF318 (BioGRID) [PMID 34709266]; ZNF516 (IntAct/BioGRID) [PMID 28947780, 33961781, 34709266].
RCOR1 interacts with ZNF524 (BioGRID) [PMID 33961781]; ZNF536 (BioGRID) [PMID 34709266]; ZNF592 (BioGRID) [PMID 33961781, 34709266]; ZNF687 (BioGRID) [PMID 34709266]; ZNF750 (BioGRID) [PMID 25228645]; ZNF8 (BioGRID) [PMID 34709266]; ZNF827 (BioGRID) [PMID 33961781]; ZRANB1 (BioGRID) [PMID 35944360]; ZSCAN5A (IntAct/BioGRID) [PMID 28514442, 33961781]; ZZZ3 (BioGRID) [PMID 34709266].
RCOR1 is in a complex with ACTB (CORUM) [PMID 17620012]; BANF2 (CORUM) [PMID 17620012]; BRCA2 (CORUM) [PMID 11207365]; CBX4 (CORUM) [PMID 12700765]; CDYL (CORUM) [PMID 12700765]; CHD3 (CORUM) [PMID 11102443, 12493763]; CHD4 (CORUM) [PMID 12493763, 17620012]; CTBP1 (CORUM) [PMID 12700765, 16140033]; CTBP2 (CORUM) [PMID 12700765]; DPY30 (CORUM) [PMID 17620012]; EHMT1 (CORUM) [PMID 12700765]; EHMT2 (CORUM) [PMID 12700765]; EMD (CORUM) [PMID 17620012]; GATAD2A (CORUM) [PMID 11102443]; GSE1 (CORUM) [PMID 12493763, 16079794]; GTF2I (CORUM) [PMID 12493763]; H3C1 (CORUM) [PMID 17620012]; H3C10 (CORUM) [PMID 17620012]; H3C11 (CORUM) [PMID 17620012]; H3C12 (CORUM) [PMID 17620012]; H3C2 (CORUM) [PMID 17620012]; H3C3 (CORUM) [PMID 17620012]; H3C4 (CORUM) [PMID 17620012]; H3C6 (CORUM) [PMID 17620012]; H3C7 (CORUM) [PMID 17620012].
RCOR1 is in a complex with H3C8 (CORUM) [PMID 17620012]; HDAC1 (CORUM) [PMID 11102443, 11171972, 11207365, 12032298, 12493763, 12700765 and 3 more]; HDAC2 (CORUM) [PMID 11171972, 11207365, 11516394, 12032298, 12493763, 12700765 and 1 more]; HDAC3 (CORUM) [PMID 17620012]; HMG20A (CORUM) [PMID 16140033]; HMG20B (CORUM) [PMID 11171972, 11207365, 12032298, 12493763, 16079794, 16140033]; HSPA1A (CORUM) [PMID 16140033]; HSPA1B (CORUM) [PMID 16140033]; KDM1A (CORUM) [PMID 11102443, 11171972, 11207365, 12032298, 12493763, 12700765 and 3 more]; LCOR (CORUM) [PMID 12700765]; LMNB1 (CORUM) [PMID 17620012]; MBD2 (CORUM) [PMID 11102443]; MBD3 (CORUM) [PMID 11102443]; MED4 (CORUM) [PMID 17620012]; MTA1 (CORUM) [PMID 12493763]; MTA2 (CORUM) [PMID 11102443, 12493763]; NMI (CORUM) [PMID 17620012]; PHF21A (CORUM) [PMID 11171972, 11207365, 12032298, 12493763, 16079794, 16140033]; PHF21B (CORUM) [PMID 16140033]; RBBP4 (CORUM) [PMID 11102443, 12493763]; RBBP7 (CORUM) [PMID 11102443, 12493763]; RBL1 (CORUM) [PMID 17620012]; RBL2 (CORUM) [PMID 17620012]; RCOR3 (CORUM) [PMID 12700765, 16140033]; REST (CORUM) [PMID 10734093].
RCOR1 is in a complex with RREB1 (CORUM) [PMID 12700765, 16140033]; SAP18 (CORUM) [PMID 17620012]; SIN3A (CORUM) [PMID 10734093, 12493763]; SMARCB1 (CORUM) [PMID 17620012]; SMARCC1 (CORUM) [PMID 17620012]; SMARCC2 (CORUM) [PMID 17620012]; SPTAN1 (CORUM) [PMID 17620012]; TBL1XR1 (CORUM) [PMID 17620012]; TBL1Y (CORUM) [PMID 17620012]; TRIM28 (CORUM) [PMID 17620012]; ZEB1 (CORUM) [PMID 12700765]; ZEB2 (CORUM) [PMID 12700765]; ZMYM2 (CORUM) [PMID 12493763, 16079794, 16140033]; ZMYM3 (CORUM) [PMID 12493763]; ZNF217 (CORUM) [PMID 11171972, 12493763, 12700765, 16079794, 16140033]; ZNF516 (CORUM) [PMID 12700765, 16079794].